Organism: Homo sapiens
Source: Enrichr library DisGeNET
Set type: genes associated with a disease
Resource: https://www.disgenet.org

Genes (25):
ACE ACVR2B BRAF CCDC22 CFC1 CRELD1 DHCR7 DYNC2LI1 EVC EVC2 FANCB GATA4 GATA6 GJA1 GLI1 HEY2 KAT6B LONP1 MMP21 NR2F2 PTPN11 RAF1 SMARCAL1 WASHC5 ZIC3

Gene set: ATRIOVENTRICULAR CANAL DEFECT
